maintenance of protein location
Caenorhabditis elegans, Gene Ontology annotations

Any process in which a protein is maintained in a location and prevented from moving elsewhere. These include sequestration, stabilization to prevent transport elsewhere and the active retrieval of proteins that do move away.

Identifier: GO:0045185
Parent terms: is a maintenance of location; part of intracellular protein localization
Child terms with annotated genes: maintenance of protein location in cell (11)
Aspect: biological process
Evidence codes: IMP mutant phenotype

Genes annotated directly (2):
- sas-4 (Spindle assembly abnormal protein 4): involved in, IMP PMID:15665853
- unc-130 (Forkhead box protein unc-130): involved in, IMP PMID:11546744; IMP PMID:15979604

Further genes annotated to more specific terms (11):
- ftt-2 (14-3-3 domain-containing protein;14-3-3-like protein 2)
- Y105E8A.2 (Endoplasmic reticulum lectin 1)
- sir-2.1 (NAD-dependent protein deacetylase sir-2.1)
- rer-1 (Protein RER1 homolog)
- F48E8.4 (MRH domain-containing protein)
- daf-16 (Forkhead box protein O)
- erd-2.2 (ER lumen protein-retaining receptor erd-2.2)
- sma-6 (Serine/threonine-protein kinase receptor sma-6)
- erd-2.1 (ER lumen protein-retaining receptor erd-2.1)
- tfg-1 (Protein tfg-1)
- par-5 (14-3-3 domain-containing protein;14-3-3-like protein 1)
